Organism: Homo sapiens
Source: Alliance of Genome Resources disease annotations
Evidence codes: IAGP association of genotype and phenotype

Associated genes (1):
- SLC52A1 (solute carrier family 52 member 1): implicated, IAGP

Disease: riboflavin deficiency
A nutritional deficiency disease that is characterized by stomatitis, cheilosis, glossitis, conjunctivitis, and anemia, develops_from vitamin B2 (riboflavin) deficiency, has symptom red chapped lips, painful swollen tongue, sore throat, blurred vision, and fatigue, and has material basis in inadequate intake, endocrine disorder, liver disorder, alcoholism, and dialysis.
Identifier: DOID:8454
Synonyms: ariboflavinosis; RBFVD; riboflavin deficiencies; riboflavin transporter deficiency type 1; RTD1; SLC52A1-RELATED CONDITION
Parent terms: is a nutritional deficiency disease; is a Vitamin B Deficiency
